Vestibular Diseases
Homo sapiens, Harmonizome dataset CTD Gene-Disease Associations

Link: http://ctdbase.org/detail.go?type=disease&acc=MESH:D015837
Set type: disease
Association: gene-disease associations by manual literature curation
Measurement: association by literature curation

Genes (8):
GSTZ1, NOS3, GSTP1, ATP1A1, OC90, ESPN, PGD, SLC22A6
